Relations of Homo sapiens PPRC1 in MSigDB transcription factor motif sets, through Pathway Commons

PPRC1 has its expression controlled by AHR; ARNT; E2F1; EGR1; EGR2; EGR3; ETS2; HIF1A; MAX; MAZ; MYC; OR5I1; SP1; SPI1; TFDP1; ZBTB18; ZIC3.